MYRF (Homo sapiens): relations recorded in MSigDB transcription factor motif sets

MYRF has its expression controlled by ATF2; ATF4; CREB1; GATA1; GATA3; GATA4; GATA6; HNF1A; HNF4A; JUN; MAZ; NKX2-1; PITX2; RUNX1; ZEB1.